Gene set: eGFP-JUNB K562 hg19
Species: Homo sapiens
Database: Enrichr library ENCODE TF ChIP-seq 2015
Set type: target genes near binding peaks of a transcription factor in ChIP experiments
Resource: http://genome.ucsc.edu/ENCODE/downloads.html

Genes (2000):
AAGAB, AARS2, AASDH, AATF, ABCA17P, ABCA2, ABCB8, ABCG1, ABHD2, ABLIM3, ABRAXAS2, ABT1, ACAD10, ACAD11, ACADVL, ACAT1, ACBD3, ACBD6, ACCS, ACOT7, ACP2, ACSF3, ACTG1, ACTL6B, ADAT2,
ADCK5, ADGRF4, ADIPOR1, ADNP2, ADPRS, ADSL, ADTRP, AFF1, AFF4, AFG2A, AFG2B, AFTPH, AGBL3, AGK, AGPAT5, AGPS, AKAP8, AKIRIN1, AKR1A1, ALAD, ALDH4A1, ALDOA, ALG1, ALG14, ALKBH2,
ALKBH3, ALKBH7, ALKBH8, AMACR, ANAPC15, ANAPC16, ANG, ANKRA2, ANKRD18DP, ANKRD2, ANKRD31, ANKRD63, ANO8, ANP32E, AOPEP, AP2S1, AP3M1, APLF, APLNR, APMAP, APOBEC3B, APOO, APTX, AQP8, AQR,
ARAP1, ARB2A, ARF6, ARFIP1, ARFRP1, ARHGDIB, ARHGEF2, ARL1, ARL2, ARL2-SNX15, ARL2BP, ARL6IP1, ARMC1, ARMC10, ARMCX3, ARMCX6, ARMH3, ARRDC2, ARRDC3, ART5, ARV1, ASAH2B, ASB3, ASB6, ASH2L,
ASPSCR1, ATF6B, ATF7, ATG16L1, ATG5, ATG9B, ATL2, ATM, ATOX1, ATP13A1, ATP1A1-AS1, ATP5F1B, ATP5IF1, ATP5MC1, ATP5ME, ATP5MG, ATP5PO, ATP6V0B, ATP6V0D1, ATP6V1C1, ATP6V1E1, ATP6V1G1, ATP6V1H, ATRIP, ATXN2,
AVL9, AZIN1, B3GALT4, B3GNT6, BACC1, BACH2, BAGE, BAGE2, BAGE3, BAGE4, BAGE5, BAIAP2, BANF1, BBC3, BBS1, BBX, BCKDHA, BCL7A, BCL9L, BCOR, BDNF-AS, BDP1, BECN1, BLOC1S6, BLZF1,
BMS1P4, BORCS5, BPNT1, BRAT1, BRCA2, BRD8, BRF2, BRICD5, BRK1, BRMS1, BSDC1, BSG, BTBD9, BTG1, BUD13, BUD23, BYSL, C11orf58, C11orf65, C11orf71, C12orf43, C17orf75, C18ORF21, C19orf47, C1orf159,
C1orf35, C1orf52, C1RL, C21orf58, C22orf39, C3AR1, C5orf15, C6orf52, C6orf89, C7orf25, C8orf44, C8orf44-SGK3, C8orf76, C9orf43, C9orf50, C9orf72, CA13, CA8, CACUL1, CALHM5, CALM1, CALR3, CAMLG, CAMTA2, CAPG,
CAPNS1, CAPRIN1, CARD8, CARNMT1, CASC3, CASP9, CASZ1, CATSPERG, CAV1, CCAR1, CCAR2, CCDC116, CCDC121, CCDC142, CCDC15, CCDC159, CCDC163, CCDC174, CCDC180, CCDC22, CCDC28B, CCDC47, CCDC50, CCDC57, CCDC66,
CCDC70, CCDC8, CCDC9, CCDC90B, CCNB1, CCNC, CCNG1, CCNH, CCNT1, CCPG1, CCR4, CCRL2, CCT4, CCT5, CD109, CD2AP, CD320, CD3D, CD46, CD83, CDADC1, CDC37L1, CDC42, CDC42SE1, CDC6,
CDCA2, CDCA5, CDK1, CDK11A, CDK11B, CDK12, CDK20, CDK2AP2, CDKN1C, CDKN2D, CDNF, CEACAM19, CEBPZ, CELF1, CENPL, CENPQ, CEP120, CEP85, CEP95, CFAP36, CFAP410, CFAP57, CFAP68, CFDP1, CFL1,
CGA, CGGBP1, CHCHD1, CHEK2, CHM, CHMP1A, CHMP1B, CHMP2A, CIAO3, CILK1, CIMAP1C, CIMIP6, CKAP2L, CLCN3, CLCN7, CLIC2, CLK1, CLNS1A, CLSTN3, CMSS1, CNDP2, CNOT2, CNOT8, CNPY4, CNST,
CNTROB, COA6, COASY, COG5, COG7, COG8, COIL, COL6A4P1, COMMD2, COMMD7, COMTD1, COPB1, COPE, COPS2, COPS3, COQ10A, COQ3, COQ5, COQ8B, CORO1B, COX16, COX5A, COX6B1, COX7A2, COXFA4L2,
COXFA4L3, CPSF1, CPSF2, CPSF3, CR1L, CRADD, CRBN, CREB3, CREBL2, CRIPT, CRTC2, CRYBB2P1, CRYZ, CSF1, CSPP1, CSRP1, CSTF3, CSTPP1, CTC1, CTNNB1, CTSC, CTU2, CUEDC2, CUL4A, CUL4B,
CUL7, CUL9, CUTC, CXCL8, CXorf58, CXXC5, CYB5B, CYB5D2, CYFIP1, CYP4V2, CYP51A1, CYRIB, CYSTM1, DAAM1, DAB2, DAGLB, DARS2, DBF4B, DBI, DBT, DCAF4L2, DCDC1, DCK, DCP1A, DCTN1,
DCTN2, DCTN4, DCTPP1, DCUN1D5, DDA1, DDHD2, DDOST, DDX18, DDX20, DDX21, DDX39A, DDX47, DDX51, DDX55, DDX6, DEFB135, DENND6A, DGAT1, DGKA, DGUOK, DHCR7, DHDDS, DHRS12, DHX15, DHX34,
DHX36, DHX40, DHX8, DHX9, DIDO1, DLL4, DLST, DLX1, DMAP1, DNAAF11, DNAJC11, DNAJC14, DNAJC16, DNAJC18, DNAJC24, DNAJC25, DNAJC25-GNG10, DNAJC27, DNAJC27-AS1, DNAJC28, DNLZ, DNMT1, DNPH1, DNTTIP1, DOLK,
DPAGT1, DPH1, DPH7, DPP3, DPP8, DPY19L1, DR1, DRAM1, DRC10, DSCR4, DSTYK, DTL, DTWD1, DUS2, DUSP11, DUT, DVL2, E2F2, E4F1, EAPP, EDC4, EDEM2, EDN1, EEF1A1, EEF1AKMT2,
EEF1B2, EEF1D, EFCAB7, EFL1, EGFL7, EGLN3, EHD2, EHHADH, EIF1, EIF1AD, EIF2B1, EIF2B3, EIF2B4, EIF2D, EIF2S2, EIF3E, EIF3H, EIF3M, EIF4A1, EIF4E2, EIF4EBP3, EIF4G2, EIF4G3, EIF5A, EIF5A2,
EIF6, EIPR1, ELL2, ELMOD2, ELMOD3, ELOF1, ELOVL5, ELOVL6, EMC3, EMC4, EME1, EME2, EMG1, EML2, ENDOV, ENTPD3-AS1, ENY2, EOLA1, EOLA2, EP400, EPCAM, EPG5, EPN1, ERAL1, ERCC5,
ERG28, ERI1, ERLIN2, ESCO1, ESF1, ESPL1, ETFDH, ETS2, ETV1, EXD2, EXD3, EXO1, EXOC2, EXOC4, EXOC7, EXOG, EXOSC3, EXOSC8, EXOSC9, F2RL3, FADS1, FAF2, FAHD1, FAM114A2, FAM124B,
FAM131A, FAM161A, FAM180A, FAM222A, FAM222B, FAM227B, FAM3C, FAN1, FANCF, FASN, FASTKD4, FASTKD5, FAU, FBXL13, FBXL18, FBXL2, FBXL6, FBXL9P, FBXO21, FBXO22, FBXO28, FBXO34, FBXO42, FBXO6, FBXW2,
FBXW8, FBXW9, FCGR2A, FDPS, FEM1B, FEN1, FKBP14, FLAD1, FLJ30679, FLT3LG, FLVCR1-DT, FLYWCH1, FMC1, FNTB, FOSL2, FOXRED1, FPR1, FRA10AC1, FRG1BP, FTSJ1, FUCA1, FUT4, FYRD1, G3BP2, G6PD,
GABPB1, GADD45GIP1, GAK, GAL3ST4, GALE, GALNT4, GALNT7, GAR1, GARS1, GART, GATAD1, GATB, GATC, GBA1, GBF1, GBP2, GCC1, GCC2, GCFC2, GCHFR, GCLC, GDF15, GDF2, GDPD3, GDPGP1,
GEMIN5, GEMIN7, GET4, GFI1B, GFM2, GGA2, GGCT, GHITM, GID4, GINS1, GINS3, GINS4, GIT2, GLB1, GLMP, GLO1, GLOD4, GLYCTK, GMPPA, GNG5, GNPDA1, GNPTG, GNRHR2, GOLPH3, GOLPH3L,
GOLT1A, GON4L, GORASP1, GP6, GPALPP1, GPAM, GPATCH8, GPKOW, GPN3, GPNMB, GPR160, GPR39, GRAMD2B, GRPEL2, GSS, GSTA4, GTF2B, GTF2E1, GTF2F1, GTF2H1, GTF2H3, GTF3C3, GTF3C6, GTPBP10, GTPBP4,
GTPBP8, GTSE1-DT, GTSF1, GUK1, H2AC12, H2AX, H2BC17, H2BC8, H3C12, H4C3, H4C5, HADHA, HADHB, HAGH, HARS1, HARS2, HASPIN, HAUS2, HAUS4, HAUS5, HAUS8, HAX1, HBP1, HCFC1, HDAC8,
HDLBP, HEATR1, HEATR5A, HELQ, HES1, HEXB, HFM1, HIBADH, HIBCH, HIF1AN, HIGD2A, HINT3, HLA-E, HLCS, HMG20A, HMGXB4, HMOX2, HNRNPA2B1, HNRNPH2, HNRNPK, HNRNPUL1, HNRNPUL2, HNRNPUL2-BSCL2, HOXB4, HOXB9,
HOXC10, HPS5, HRH1, HSBP1, HSPA13, HSPA9, HSPE1, HSPE1-MOB4, HYKK, IDH3B, IDH3G, IER2, IER3, IER3IP1, IER5L, IFI16, IFRD1, IFT20, IFT46, IFT80, IFTAP, IGBP1, IGF1, IK, IKBKB,
IKZF3, IL10RA, IL18RAP, IL40, IL6R, IMP4, IMPACT, IMPDH2, INSRR, INTS10, INTS12, INTS14, INTS3, INTS5, INTS7, INTS9, IPO4, IPO9, IPPK, IQCC, IQCH, IRAG1-AS1, IRAK4, IRF9, ITGA5,
ITGAV, ITGAX, ITIH4, JADE1, JMJD4, JUND, KANSL3, KAT5, KATNA1, KATNBL1, KBTBD4, KBTBD6, KCNK5, KCNQ1OT1, KCTD21, KDM5A, KDM6A, KDM8, KHDC1, KIAA0232, KIAA0825, KIAA1191, KICS2, KIF18A, KIF20A,
KIF20B, KIFBP, KLC1, KLF1, KLF10, KLHL20, KLHL28, KPNA6, KRR1, KXD1, KYAT1, LACTB2, LAGE3, LAMTOR4, LAPTM4A, LARP4, LARP7, LARS1, LATS2, LBH, LCMT2, LDAH, LDHA, LDLR, LEO1,
LETM1, LIAS, LIN7C, LINC00200, LINC00921, LINC01547, LINC01816, LLPH, LMAN2, LMBR1L, LMBRD1, LMNA, LMNB1, LNP1, LNX1, LOC100129518, LOC100130581, LOC100130691, LOC100130950, LOC100131060, LOC100131347, LOC100132356, LOC100134368, LOC100134713, LOC100272228,
LOC100287036, LOC100287042, LOC100287765, LOC100288069, LOC100288181, LOC100288842, LOC100289341, LOC100294362, LOC100499484, LOC100505676, LOC100505687, LOC100505783, LOC100505876, LOC100506385, LOC100506713, LOC100506844, LOC100506963, LOC100507003, LOC100507173, LOC100507240, LOC100507250, LOC100507266, LOC100507300, LOC100507462, LOC100507557,
LOC100507564, LOC100507582, LOC100630918, LOC147646, LOC147804, LOC148709, LOC283050, LOC284385, LOC338799, LOC340037, LOC389705, LOC401980, LOC440117, LOC440288, LOC441666, LOC541471, LOC643770, LOC644189, LOC647323, LOC647979, LOC652276, LOC728084, LOC728558, LOC728613, LOC728752,
LOH12CR2, LONP2, LPIN1, LRBA, LRRC40, LRRC57, LRRC59, LRRC61, LRRC71, LRRC8A, LRRC8E, LRWD1, LSG1, LSR, LTV1, LUC7L, LUC7L3, LUZP1, LY96, LYSMD1, LYVE1, LZTFL1, MAFF, MAGOH, MAGOHB,
MAK16, MAN1B1, MAN2A1, MAP1LC3B2, MAP3K11, MAP3K7, MAP4, MAP4K5, MAPDA, MAPK14, MARCHF3, MARCHF8, MARK2, MARS1, MAT2A, MAU2, MBD5, MBTPS2, MCAT, MCEE, MCFD2, MCIDAS, MCOLN1, MCTS1, MCTS2,
MDH2, MDM4, MDN1, ME1, MECR, MED1, MED10, MED18, MED23, MED25, MED28, MED7, MEF2A, METAP2, METTL15, METTL21A, METTL25, METTL3, MFAP1, MFAP3, MFN1, MFN2, MGC16703, MGC72080, MGST3,
MIB2, MIEN1, MIF4GD, MIGA1, MINDY1, MIR10A, MIR1207, MIR1208, MIR1250, MIR1307, MIR146B, MIR17, MIR1908, MIR3190, MIR3191, MIR3655, MIR3676, MIR3917, MIR3928, MIR4271, MIR4638, MIR4645, MIR4651, MIR4690, MIR4707,
MIR4732, MIR4736, MIR4741, MIR4757, MIR611, MIR632, MIX23, MLF1, MLLT11, MLST8, MLXIPL, MMACHC, MMADHC, MNAT1, MNS1, MOB1A, MON1B, MORC3, MORF4L2, MORN1, MPHOSPH10, MPI, MPLKIP, MPV17L2, MPZL3,
MRM1, MRM2, MRM3, MROH8, MRPL1, MRPL17, MRPL19, MRPL27, MRPL28, MRPL3, MRPL34, MRPL38, MRPL39, MRPL44, MRPL47, MRPL52, MRPL54, MRPL9, MRPS14, MRPS15, MRPS16, MRPS18A, MRPS2, MRPS26, MRPS27,
MRPS31, MRPS7, MTCH1, MTERF3, MTERF4, MTHFSD, MTMR9, MTMR9LP, MTO1, MTR, MTRF1, MTRFR, MUL1, MVD, MYCBP, MYL6B, MYLIP, MYO18B, MYO1D, N4BP2L2, N4BP3, NAA20, NABP1, NABP2, NAF1,
NAGPA, NAP1L1, NAPG, NARS1, NARS2, NBR1, NBR2, NCAPD3, NCAPG, NCAPH2, NCBP2, NCDN, NCEH1, NCOA4, NDOR1, NDUFA12, NDUFA13, NDUFA2, NDUFAB1, NDUFAF1, NDUFAF5, NDUFAF7, NDUFB10, NDUFB7, NDUFS1,
NDUFS3, NEK2, NELFA, NET1, NEURL2, NFKBIA, NFKBIB, NFKBIE, NFU1, NFXL1, NFYC, NGRN, NICN1, NIF3L1, NKAPP1, NLE1, NLRP4, NME7, NNMT, NOB1, NOC4L, NOL11, NOL12, NOL7, NOL8,
NOL9, NOP10, NOP14, NOP58, NOSIP, NPLOC4, NPRL2, NQO1, NR1H2, NR2C1, NR2C2AP, NR6A1, NRBF2, NRDC, NSL1, NSMCE1, NSMCE2, NT5C, NUBPL, NUDCD2, NUDCD3, NUDT1, NUDT17, NUDT5, NUFIP1,
NUFIP2, NUP35, NUP42, NUP43, NUP54, NUP58, NUP85, ODAPH, OGA, OGDH, OGFOD2, OGG1, OGT, OMA1, OPA3, ORC5, ORMDL1, OSBP, OSBPL7, OTUD7B, P4HTM, PAAF1, PABIR3, PAF1, PAGR1,
PAK1IP1, PAM, PAN2, PARK7, PARP1, PARP2, PARPBP, PC, PCID2, PCIF1, PCNX1, PCOLCE, PDAP1, PDE12, PDE4A, PDLIM3, PDSS2, PEMT, PERP, PET100, PET117, PEX11B, PEX13, PEX14, PEX19,
PEX3, PFAS, PFDN4, PFDN5, PFKFB4, PGBD4, PGD, PGM2, PHACTR4, PHB2, PHETA1, PHF13, PHF21A, PHKA2, PICALM, PIERCE1, PIERCE2, PIF1, PIGC, PIGF, PIGG, PIGL, PIGM, PIGS, PIGT,
PIGU, PIGV, PIGY, PIH1D1, PIK3C3, PIK3R4, PKN3, PLAUR, PLD3, PLEKHG4, PLEKHM3, PLK4, PMFBP1, PMPCB, PMS2P4, PMVK, PNN, PNO1, PNPLA2, PNPLA6, PNPLA7, PNPT1, POC1B, POC1B-GALNT4, POFUT3,
POGLUT1, POLE3, POLI, POLR1A, POLR1E, POLR2A, POLR2C, POLR2H, POLR3A, POLR3E, POLR3F, POP4, POP5, POR, POT1, PPA2, PPAN, PPAN-P2RY11, PPCS, PPDPF, PPID, PPIG, PPM1K, PPP1R12B, PPP1R35,
PPP2CB, PPP2R3C, PPP2R5A, PPP6C, PPWD1, PRDM4, PRECSIT, PRELID3A, PRKAB1, PRKAB2, PRKAG1, PRKCSH, PRKN, PRKRA, PRNP, PROS1, PRP4K, PRPSAP1, PRUNE1, PSAPL1, PSAT1, PSMA3-AS1, PSMA5, PSMB4, PSMC1,
PSMC2, PSMC3, PSMC3IP, PSMC5, PSMD4, PSMD6, PSMD7, PSMD8, PSMD9, PSMG1, PSPH, PTCD2, PTCD3, PTDSS2, PTPRS, PTPRU, PTRH1, PTRH2, PUS7, PWWP2A, PYY, QTRT1, QTRT2, R3HCC1, RAB11A,
RAB1A, RAB30, RAB36, RAB3GAP2, RABGEF1, RABGGTA, RACK1, RAD23B, RAD50, RAD51C, RAET1L, RAF1, RANBP2, RARB, RARS1, RAVER1, RB1CC1, RBBP8, RBL1, RBM17, RBM19, RBM25, RBM28, RBM34, RBM42,
RBM45, RBM48, RBM5, RBM8A, RBMX, RBPJ, RBSN, RCC1, RCC1L, RCE1, RDH11, REDIC1, RELT, REPIN1, REPS1, RETSAT, REV3L, REX1BD, RFC1, RFC3, RFPL4B, RHBDD1, RHOT2, RIDA, RILP,
RILPL2, RING1, RINT1, RIOK1, RIPK2, RLF, RMC1, RMDN3, RMI1, RMRP, RNASE8, RNASEH1, RNASEH1-DT, RNASEK, RNASEK-C17orf49, RNASEL, RNASET2, RNF125, RNF130, RNF139, RNF141, RNF166, RNF185, RNF20, RNF207,
RNF26, RNF6, RNF7, RNFT2, RNU11, RNU4ATAC, RPA2, RPAP2, RPF1, RPL13, RPL17, RPL17-C18orf32, RPL21, RPL21P28, RPL22, RPL23A, RPL24, RPL3, RPL31, RPL32, RPL34, RPL35A, RPL36, RPL36AL, RPL37,
RPL37A, RPL38, RPL39L, RPL7L1, RPL8, RPLP0, RPP14, RPP40, RPRD1B, RPS11, RPS15, RPS15A, RPS19BP1, RPS20, RPS26, RPS27, RPS29, RPS3, RPS3A, RPS6, RPS6KB2, RPS7, RPS9, RPTOR, RPUSD2,
RRAD, RRP1, RRS1, RSBN1, RSL24D1, RSPH3, RSRP1, RTF2, RTTN, RUNDC3A, RWDD2A, RWDD2B, S100A1, S100A13, S100PBP, SAAL1, SAC3D1, SACK1A, SACK1D, SAFB, SAFB2, SAP30BP, SART1, SASS6, SAXO2,
SCAMP1, SCAMP3, SCAP, SCARNA2, SCFD1, SCFD2, SCNM1, SCRN2, SDAD1, SDC4P, SDF2, SDHAF1, SDHAF4, SDSL, SEC13, SEC14L1, SEC14L5, SEC31A, SECISBP2L, SELENOT, SELENOW, SEPSECS, SEPTIN6, SERTM2, SESN2,
SETMAR, SETX, SF3B1, SF3B3, SF3B5, SF3B6, SFSWAP, SFT2D3, SFXN5, SGF29, SGO1, SH2D2A, SH3BGR, SHLD1, SIKE1, SIRT4, SIRT6, SLAMF7, SLC12A2-DT, SLC25A16, SLC25A36, SLC25A44, SLC27A2, SLC2A1, SLC2A12,
SLC30A5, SLC30A6, SLC35A3, SLC35F5, SLC35F6, SLC36A1, SLC37A3, SLC37A4, SLC38A10, SLC38A2, SLC38A6, SLC39A10, SLC45A4, SLC52A2, SLC5A6, SLC61A1, SLC6A6, SLC6A9, SLF1, SLMAP, SMAD5, SMAD6, SMARCAL1, SMARCE1, SMC4,
SMCP, SMG5, SMG8, SMIM12, SMIM14, SMIM15, SNAPC5, SNAPIN, SND1, SNHG12, SNHG15, SNHG20, SNHG3, SNHG32, SNHG7, SNHG8, SNHG9, SNIP1, SNORA57, SNORD114-5, SNORD1B, SNORD25, SNORD60, SNORD74, SNRPA1,
SNRPB, SNRPD1, SNRPD2, SNRPG, SNX1, SNX14, SNX17, SNX19, SOAT1, SOCS3, SP140L, SPAG17, SPAG4, SPATA7, SPHK1, SPI1, SPMIP8, SPOCD1, SPRYD4, SPTA1, SPTLC1, SRD5A3, SREK1IP1, SRF, SRFBP1,
SRGN, SRP19, SRP54, SRP72, SRPK1, SRPRA, SRRT, SRSF1, SRSF11, SRSF5, SRSF6, SS18, SS18L2, SSBP1, SSBP4, SSR1, SSR3, ST7-AS1, STAG1, STAG3, STAG3L4, STAMBP, STARD10, STARD7, STIL,
STK38, STMN1, STOML2, STRIP1, STT3A, STX5, STYXL1, SUB1, SUCLG1, SUGT1P1, SUMF1, SUMO1P1, SUPT5H, SURF6, SYAP1, SYCE3, SYMPK, SYNRG, SYS1, SYS1-DBNDD2, SYT11, SYT5, SYTL1, TADA1, TAF10,
TAF1B, TAF7, TAF8, TATDN3, TBC1D22A, TBC1D23, TBCB, TBCC, TBCD, TBCE, TBL3, TCAIM, TCEA1, TCEAL8, TCHP, TCP11L1, TCTA, TCTN3, TEFM, TET1, TFAP4, TFB2M, TFR2, TGFBR2, TGOLN2,
TGS1, THAP1, THAP2, THAP7-AS1, THAP9, THEM4, THOC2, THRAP3, THSD1P1, THUMPD1, THUMPD3, TIA1, TICAM2, TIFA, TIGD1, TIMM13, TIMM17A, TIMM29, TIMM44, TIMMDC1, TIMP1, TIPARP, TIPRL, TJAP1, TLCD1,
TLE2, TLE3, TLN1, TM2D1, TM2D3, TM9SF1, TM9SF4, TMC7, TMCO6, TMED10, TMEM100, TMEM101, TMEM115, TMEM126A, TMEM140, TMEM147, TMEM14B, TMEM14C, TMEM156, TMEM185B, TMEM198, TMEM198B, TMEM203, TMEM209, TMEM214,
TMEM25, TMEM253, TMEM258, TMEM267, TMEM39B, TMEM51, TMEM53, TMEM59, TMEM68, TMEM79, TMEM9B, TMF1, TMT1A, TMT1B, TNFAIP1, TNFAIP8, TNFRSF10A, TNFRSF10A-DT, TNFRSF1A, TNFRSF8, TNPO2, TOB2, TOMM20, TOMM22, TOMM34,
TOMM5, TOMM6, TOMM7, TOR1A, TOR1B, TOR3A, TP53BP1, TP53INP2, TPD52L1, TPD52L2, TPH2, TPP1, TPRA1, TPRKB, TPT1, TRAF6, TRAPPC2B, TRAPPC4, TRAPPC6A, TRIAP1, TRIM11, TRIM25, TRIM4, TRIM5, TRIM52,
TRIM58, TRIM68, TRIP4, TRIP6, TRIT1, TRMT10C, TRMT61B, TRPV3, TRUB1, TSC1, TSC22D4, TSEN15, TSEN2, TSN, TSNAX, TSNAX-DISC1, TSNAXIP1, TSPAN31, TSPYL6, TSR3, TTC14, TTC21A, TTC27, TTC31, TTI1,
TTLL4, TTLL5, TTLL7, TTPAL, TUBA1A, TUBA4A, TUBB4B, TUBGCP3, TUBGCP5, TUT1, TXNL1, TYW2, U2SURP, UBA5, UBA52, UBA6, UBA6-DT, UBALD1, UBE2A, UBE2D1, UBE2D4, UBE2G2, UBE2I, UBE2T, UBE2V2,
UBE2Z, UBE3B, UBE4A, UBL5, UBR2, UBXN1, UBXN4, UCKL1, UFD1, UFL1, UFSP2, UGGT1, UGP2, ULBP2, UMPS, UNC13D, UPP1, UQCC6, UQCRQ, URB2, URGCP, USE1, USF1, USP1, USP14,
USP22, USP3, USP39, USP4, UTP15, UTP25, VAMP4, VDAC3, VGF, VIM, VIPAS39, VIRMA, VMA12, VMP1, VPS25, VPS33A, VPS35L, VPS51, VPS53, VPS9D1, VTA1, VTI1A, VTI1B, VTRNA1-1, VTRNA1-2,
VTRNA1-3, VTRNA2-1, VWA5A, WARS1, WARS2, WASHC4, WASHC5, WBP11, WBP2, WDR13, WDR19, WDR24, WDR25, WDR27, WDR31, WDR41, WDR53, WDR59, WDR6, WDR7, WDTC1, WFDC3, WHAMM, WRAP53, WWOX,
XPA, XPC, XPNPEP3, XRCC1, XRCC6, XRN1, XRN2, XYLB, YBEY, YIPF2, YKT6, YTHDC1, YTHDC2, YTHDF2, YWHAZ, YY1AP1, ZBED11, ZBED8, ZBTB17, ZBTB49, ZBTB6, ZC3H10, ZC3H13, ZC3H15, ZC3H8,
ZC3HC1, ZDHHC7, ZFYVE27, ZGPAT, ZKSCAN5, ZMYM1, ZMYM5, ZMYND8, ZNF10, ZNF101, ZNF121, ZNF133, ZNF138, ZNF146, ZNF169, ZNF17, ZNF180, ZNF202, ZNF205, ZNF207, ZNF212, ZNF222, ZNF226, ZNF24, ZNF248,
ZNF25, ZNF251, ZNF26, ZNF266, ZNF268, ZNF271P, ZNF276, ZNF277, ZNF280C, ZNF292, ZNF3, ZNF304, ZNF324, ZNF337, ZNF384, ZNF394, ZNF397, ZNF408, ZNF410, ZNF414, ZNF420, ZNF426, ZNF428, ZNF438, ZNF44,
ZNF440, ZNF442, ZNF443, ZNF45, ZNF500, ZNF511, ZNF512, ZNF543, ZNF544, ZNF546, ZNF547, ZNF552, ZNF562, ZNF565, ZNF566, ZNF573, ZNF575, ZNF578, ZNF582, ZNF586, ZNF589, ZNF593, ZNF615, ZNF621, ZNF622,
ZNF627, ZNF628, ZNF629, ZNF641, ZNF653, ZNF669, ZNF691, ZNF700, ZNF747, ZNF761, ZNF770, ZNF780A, ZNF786, ZNF79, ZNF791, ZNF805, ZNHIT2, ZNRF2, ZRANB2, ZSCAN12, ZSCAN21, ZSCAN30, ZSCAN9, ZSWIM7, ZWILCH
